Organism: Rattus norvegicus
Source: Gene Ontology annotations
Aspect: biological process
Evidence codes: IBA biological aspect of ancestor; IDA direct assay; IEA electronic annotation; IMP mutant phenotype; ISO sequence orthology

Genes annotated directly (16):
- Chst6 (carbohydrate sulfotransferase 6): involved in, IBA; ISO
- Gnpnat1 (glucosamine-phosphate N-acetyltransferase 1): involved in, IDA PMID:3792612
- Chst2 (carbohydrate sulfotransferase 2): involved in, IBA; ISO
- Chst7 (carbohydrate sulfotransferase 7): involved in, IBA; IEA; ISO
- Nagk: acts upstream of or within, ISO
- Renbp (renin binding protein): acts upstream of or within, ISO | involved in, IDA PMID:11726282; IEA
- Gnpda1 (glucosamine-6-phosphate deaminase 1): involved in, IEA
- Mgat3 (beta-1,4-mannosyl-glycoprotein 4-beta-N-acetylglucosaminyltransferase): acts upstream of or within, ISO | involved in, IBA
- Chst1 (carbohydrate sulfotransferase 1): involved in, IBA
- Extl2 (exostosin-like glycosyltransferase 2): involved in, IEA; ISO
- Chst4 (carbohydrate sulfotransferase 4): involved in, IBA; ISO
- Oga (O-GlcNAcase): involved in, IMP PMID:19139380; ISO
- Gnpda2 (glucosamine-6-phosphate deaminase 2): involved in, IEA
- Hexb (hexosaminidase subunit beta): involved in, IDA PMID:1397486
- Amdhd2 (amidohydrolase domain containing 2): involved in, IEA
- Chst3 (carbohydrate sulfotransferase 3): involved in, IBA

Further genes annotated to more specific terms (2):
Gne, Nanp

GO term: N-acetylglucosamine metabolic process
The chemical reactions and pathways involving N-acetylglucosamine. The D isomer is a common structural unit of glycoproteins in plants, bacteria and animals; it is often the terminal sugar of an oligosaccharide group of a glycoprotein.
Identifier: GO:0006044
Synonyms: N-acetylglucosamine metabolism
Parent terms: is a amino sugar metabolic process
Child terms with annotated genes: N-acetylglucosamine biosynthetic process (2); N-acetylglucosamine catabolic process (3)
